TG(20:5(5Z,8Z,11Z,14Z,17Z)/24:1(15Z)/20:5(5Z,8Z,11Z,14Z,17Z))
Homo sapiens, Harmonizome dataset HMDB Metabolites of Enzymes

Link: http://www.hmdb.ca/metabolites/HMDB55741
Set type: metabolite
Association: protein-metabolite associations by manual literature curation
Measurement: association by literature curation

Genes (34):
PNLIPRP1, PNLIP, LPL, LIPA, CPT2, CETP, PNPLA4, APOC3, APOE, MOGAT2, MTTP, P4HB, CES1, APOA5, CD36, PLB1, LIPF, MOGAT3, CPT1B, LIPE, APOA4, LIPC, DGAT1, SLC27A1, LIPG,
MOGAT1, CPT1A, APOA1, APOB, CEL, DGAT2, PNPLA3, PNLIPRP2, MGLL
